Transcription factor: HIF1A (hypoxia inducible factor 1 subunit alpha)
Species: Homo sapiens
Database: ChEA3 tissue library, endocrine glands
Content: genes co-expressed with the factor in samples of this tissue

Co-expressed genes (300):
MAGEA3, MAGEA2, AC002075.3, TRPC4, COX6A1P2, SOCS4, ZNF878, FOXD1, CHD1, MAGEC2, PAQR3, ZBTB11, DYRK3, MEX3B, MAGEA2B, POLR3D, RAB8B, FEM1C, RALGAPA1P1, MTND5P26, FTH1P15, MTND4P32, NCR3LG1, NUFIP2, YWHAG,
GPNMB, RP4-814D15.1, ZNF473, LAMP2, USP36, IFRD1, RP11-156P1.2, CD70, AMD1, GPR3, ULBP3, ZNF35, PAICSP1, RCOR1, PVR, CSAG1, TOR1B, GNG12, CTD-2540L5.9, MCM7, RP11-272L13.4, PAGE2, MTPN, ZNF680P1, SIX4,
LCORL, PTGS2, TFRC, FERMT2, C9orf153, SGPP1, RP11-235P11.1, MAGEA12, HES4, CBL, RNF175, RP11-18B3.2, STRIP2, ADM, HACD2, BAGE2, RP11-30H9.1, PNP, RP11-59E19.3, KLHL15, MAPK6P3, TLCD3A, RP11-330M2.4, HMGB1P14, CDK2,
RBL1, AL022344.2, GNA13, MAD2L2, PCDH10, PAGE5, HDGFL1, CTBP2P8, ARHGAP5, CLDND1, RLIM, AC004980.10, THAP12P3, TAF9, B3GNT5, YES1, CTD-2561J22.2, CBX5P1, SLC19A2, ONECUT2, SHOX2, SMCR8, ZNF695, NUP58, RELT,
RIMBP3C, EPHA5, CELF1, GNL2, ZNF367, ZNF887P, RP11-529H22.1, PTAR1, ZNF670, CRYZP1, GCNT1P2, NEU1, NAMPTP1, RAD17P2, E2F1, VCX3B, ADAM21, RBM15, CFHR3, RP11-1070B7.2, KPNA4, SLC6A8, TRMT61A, EZH2, KLHL26,
PTGER2, AC073091.2, ADCY10, NPAT, MEX3D, HAPLN1, ZNF844, ZNF805, ZC3H12A, CYCS, ISL2, RP11-959I15.1, CEND1, NFIL3, RRAGD, SMURF1, ODC1, C4orf46, SLC39A14, TPBG, KRT18P54, CDC42, FANCB, GABRQ, BAZ1B,
PPP1R15A, RLF, ADAM20P3, SCML1, WNT16, TUBB2A, SUCLA2P2, ILRUN, FBXO33, RBM27, MAPK6, TET1P1, LBP, TMED7-TICAM2, RP11-393I2.2, ADAM20, ETF1, MYH13, RASAL2, ZNF625-ZNF20, TAF4B, PDHA1P1, RPRD1B, PI4K2A, OR2W6P,
HASPIN, AC009022.1, PPM1AP1, HNRNPA1P29, MAGEA1, SLC4A10, ENTPD7, ZSCAN22, NUP153, SRPK2, UBA6, ATAD2, RPS6KA3, KLHL11, PCSK1, DNTTIP2, XRCC3, AHR, KLHL25, VCX3A, C2orf66, HNRNPA1P68, RP3-406C18.2, RBM24, RHEB,
CSAG2, MARK2P8, KHDRBS3, PWWP2A, PSEN1, SDCBP, LRTM3, CSAG4, RP11-406H23.5, SLC16A1, TMEM38B, RP11-680G24.4, ELL, MFAP3, MTATP6P19, ARL5B, OTOGL, FAM111B, ZSWIM6, VGF, MIPEPP1, TIPARP, FBXO32, CCNT1, RPL7AP65,
GEM, OCLM, TNFSF9, TWSG1, RRN3, VMA21, TMSB10, UHRF2, ZNF433, ZNF281, WDR49, MID1, TMPRSS15, ASPHD1, LRRC66, MAGEA6, DSCR8, CTDSPL2, HBS1L, RPL21P121, RP11-1070B7.3, CDK5R1, ZSCAN20, RPS2P1, DTL,
RP11-575G13.2, MTCYBP32, ZNF146, BAG4, URB2, CTD-2102P23.1, MIMS1, RP11-753G20.2, HEPACAM2, ZBTB34, PTBP3, MRPS18BP2, CDC25A, GNAT3, MAFG, FRAT2, SYT1, WDR47, SLC25A1P5, RP11-225N10.3, BAZ1A, TMEM59L, MKLN1, SERPINB2, CTD-2410N18.5,
EAF1, RBM48P1, CDKN2AIP, OR2L1P, SRFBP1, SIRT1, RP3-407E4.4, PPP1R3C, ZNF787, AP1S2, INSYN2A, SPTY2D1, H2BC12L, MMP16, LIN54, SEC24A, HELLS, HOXA11, AKR7A2P1, GAD2, ZNF441, ZNF324, TFPI2, PRDM8, ADAM17
